Organism: Homo sapiens
Source: Harmonizome dataset HMDB Metabolites of Enzymes
Set type: metabolite
Association: protein-metabolite associations by manual literature curation
Measurement: association by literature curation

Genes (34):
- CPT2 (carnitine palmitoyltransferase 2)
- MOGAT3 (monoacylglycerol O-acyltransferase 3)
- LIPG (lipase G, endothelial type)
- MGLL (monoglyceride lipase)
- LIPC (lipase C, hepatic type)
- PNLIPRP2 (pancreatic lipase related protein 2 (gene/pseudogene))
- PLB1 (phospholipase B1)
- PNLIP (pancreatic lipase)
- CETP (cholesteryl ester transfer protein)
- CEL (carboxyl ester lipase)
- APOE (apolipoprotein E)
- DGAT2 (diacylglycerol O-acyltransferase 2)
- CPT1A (carnitine palmitoyltransferase 1A)
- LPL (lipoprotein lipase)
- MOGAT2 (monoacylglycerol O-acyltransferase 2)
- CES1 (carboxylesterase 1)
- APOB (apolipoprotein B)
- PNPLA4 (patatin like domain 4, phospholipase and triacylglycerol lipase)
- LIPE (lipase E, hormone sensitive type)
- DGAT1 (diacylglycerol O-acyltransferase 1)
- P4HB (prolyl 4-hydroxylase subunit beta)
- CD36 (CD36 molecule (CD36 blood group))
- APOA1 (apolipoprotein A1)
- APOA4 (apolipoprotein A4)
- APOA5 (apolipoprotein A5)
- CPT1B (carnitine palmitoyltransferase 1B)
- MTTP (microsomal triglyceride transfer protein)
- LIPA (lipase A, lysosomal acid type)
- APOC3 (apolipoprotein C3)
- PNPLA3 (patatin like domain 3, 1-acylglycerol-3-phosphate O-acyltransferase)
- SLC27A1 (solute carrier family 27 member 1)
- PNLIPRP1 (pancreatic lipase related protein 1)
- MOGAT1 (monoacylglycerol O-acyltransferase 1)
- LIPF (lipase F, gastric type)

Gene list: TG(22:5(4Z,7Z,10Z,13Z,16Z)/22:5(4Z,7Z,10Z,13Z,16Z)/o-18:0)
Link: http://www.hmdb.ca/metabolites/HMDB55092
